Organism: Homo sapiens
Source: Enrichr library HuBMAP ASCT plus B augmented w RNAseq Coexpression
Set type: marker genes of a cell type
Resource: https://hubmapconsortium.github.io/ccf-asct-reporter/

Genes (103):
IGHG3, LY75, HLA-DRB1, EVI2B, IGHA2, FGD2, CD86, CD53, IGLC3, IRF1, HLA-F, IGLL5, SDC1, IGHA1, IGKV4-1, MS4A1, SLAMF6, GPR132, HLA-DQB1, CASP1, RUNX3, SASH3, IGHG2, IGLC2, BIN2,
HLA-DMA, RIPK3, OAS2, SP140, NLRC5, CXCR3, CYTIP, TNFAIP3, FCMR, CIITA, LSP1, IRF4, RGS1, JAML, BCL2A1, JCHAIN, MYO1G, CD52, BIRC3, HLA-DRA, CD2, PTPRC, TNFRSF1B, LAPTM5, CD48,
TRAF3IP3, PSMB9, CCR5, NCF4, DAPP1, HLA-DRB3, ARHGAP30, CTSS, OAS1, P2RY10, ALOX5AP, FGR, APOBEC3G, IRF2, SNX20, NCF1C, TAGAP, IGLC1, SLAMF1, HCLS1, IGKC, IL2RG, IGLV2-14, CSF2RB, IGHG1,
DOCK2, ITGAL, CCL3, RASAL3, CD74, HLA-DPB1, GPR183, CCL5, NCF2, PRDM1, IL2RA, IKZF1, IGHM, CD38, IL2RB, PLEK, NCF1, HLA-DPA1, CYTH4, LCP2, TAP1, IL10RA, CCL4, ITGB7, CLECL1,
GBP5, SLAMF7, TLR1

Gene set: Plasma Cell (id:503)
